Organism: Rattus norvegicus
Source: Rat Genome Database disease ontology annotations
Evidence codes: ISO sequence orthology

Genes annotated directly (2):
- Scn2a (sodium voltage-gated channel alpha subunit 2): ISO from ClinVar
- Tlr2 (toll-like receptor 2): ISO PMID:24617037

Disease: molluscum contagiosum
A viral infectious disease that results in infection located in skin, has material basis in Molluscum contagiosum virus (Molluscipoxvirus molluscum), which is transmitted by contact with the skin, and transmitted by fomites. The infection has symptom lesions which are flesh-colored with a pit in the center.
Identifier: DOID:8867
Parent terms: is a milker's nodule; is a Viral Skin Diseases
